Regulator: NRL (neural retina leucine zipper)
Species: Homo sapiens
Database: RegNetwork

Targets (6):
CRX, FIZ1, NR2E3, PDE6B, RBP3, RHO
